# Metabolism of proteins

Organism: Homo sapiens
Source: miEAA, miRPathDB Reactome mature

microRNAs (79):
hsa-let-7e-3p, hsa-miR-100-5p, hsa-miR-107, hsa-miR-1180-3p, hsa-miR-1238-5p, hsa-miR-125b-5p, hsa-miR-127-5p, hsa-miR-1276, hsa-miR-1296-5p, hsa-miR-130a-3p, hsa-miR-145-5p, hsa-miR-148a-3p, hsa-miR-149-5p, hsa-miR-152-3p, hsa-miR-155-5p, hsa-miR-15a-5p, hsa-miR-15b-5p, hsa-miR-16-5p, hsa-miR-182-5p, hsa-miR-186-5p, hsa-miR-18a-3p, hsa-miR-18a-5p, hsa-miR-193a-5p, hsa-miR-193b-3p, hsa-miR-195-5p,
hsa-miR-200a-3p, hsa-miR-200b-3p, hsa-miR-200c-5p, hsa-miR-2054, hsa-miR-206, hsa-miR-208b-3p, hsa-miR-218-5p, hsa-miR-221-3p, hsa-miR-222-3p, hsa-miR-26a-5p, hsa-miR-296-3p, hsa-miR-29b-3p, hsa-miR-301b-3p, hsa-miR-30c-5p, hsa-miR-320c, hsa-miR-324-3p, hsa-miR-324-5p, hsa-miR-331-3p, hsa-miR-34a-5p, hsa-miR-361-5p, hsa-miR-3617-5p, hsa-miR-423-3p, hsa-miR-424-5p, hsa-miR-4312, hsa-miR-4475,
hsa-miR-451a, hsa-miR-4758-5p, hsa-miR-4766-5p, hsa-miR-4797-5p, hsa-miR-484, hsa-miR-493-3p, hsa-miR-497-5p, hsa-miR-499a-5p, hsa-miR-503-5p, hsa-miR-6078, hsa-miR-615-3p, hsa-miR-624-5p, hsa-miR-625-3p, hsa-miR-652-3p, hsa-miR-653-5p, hsa-miR-6732-5p, hsa-miR-6752-5p, hsa-miR-6757-5p, hsa-miR-6822-3p, hsa-miR-6842-5p, hsa-miR-7110-5p, hsa-miR-744-5p, hsa-miR-760, hsa-miR-877-5p, hsa-miR-891a-5p,
hsa-miR-892b, hsa-miR-92a-1-5p, hsa-miR-92a-3p, hsa-miR-99b-3p
